Organism: Homo sapiens
Source: Gene Ontology annotations
Aspect: biological process
Evidence codes: IBA biological aspect of ancestor; IDA direct assay; IEA electronic annotation; ISS sequence or structural similarity; NAS non-traceable author statement; TAS traceable author statement

Genes annotated directly (29):
- WNT11 (Wnt family member 11): involved in, NAS PMID:24431302
- VANGL2: involved in, ISS (part of dopaminergic neuron axon guidance; part of serotonergic neuron axon guidance); IBA
- RAC1 (Rac family small GTPase 1): involved in, NAS PMID:24431302
- MAGI2 (membrane associated guanylate kinase, WW and PDZ domain containing 2): involved in, NAS (part of axis elongation) PMID:20534871
- DVL2 (dishevelled segment polarity protein 2): involved in, IDA PMID:12805222; NAS PMID:24431302; IEA
- PRICKLE1: involved in, NAS PMID:24431302; IEA
- WNT7A (Wnt family member 7A): involved in, IDA (part of wound healing, spreading of epidermal cells; occurs in corneal epithelial cell; positively regulates positive regulation of epithelial cell proliferation involved in wound healing; occurs in corneal epithelial cell) PMID:15802269
- FZD2 (frizzled class receptor 2): involved in, NAS PMID:24431302
- TIAM1 (TIAM Rac1 associated GEF 1): involved in, NAS PMID:24431302
- SMURF2 (SMAD specific E3 ubiquitin protein ligase 2): involved in, TAS; IEA
- CDC42 (cell division cycle 42): involved in, NAS PMID:24431302
- ARHGEF19 (Rho guanine nucleotide exchange factor 19): involved in, NAS PMID:24431302
- WNT5A (Wnt family member 5A): involved in, TAS (part of midbrain dopaminergic neuron differentiation) PMID:22988876; TAS PMID:23517308; TAS (occurs in dopaminergic neuron) PMID:24431302; ISS (part of chemorepulsion of dopaminergic neuron axon; part of chemoattraction of serotonergic neuron axon)
- VANGL1: involved in, NAS PMID:24431302
- DVL1P1 (dishevelled segment polarity protein 1 pseudogene 1): involved in, IEA
- RHOA (ras homolog family member A): involved in, NAS PMID:24431302
- FZD3 (frizzled class receptor 3): involved in, NAS PMID:24431302; IEA
- RYK (receptor like tyrosine kinase): involved in, TAS (occurs in dopaminergic neuron) PMID:23517308; IEA
- DAAM1 (dishevelled associated activator of morphogenesis 1): involved in, NAS PMID:24431302
- CELSR1 (cadherin EGF LAG seven-pass G-type receptor 1): involved in, NAS PMID:24431302
- DVL3 (dishevelled segment polarity protein 3): involved in, IDA PMID:12805222; NAS PMID:24431302; IEA
- FZD7 (frizzled class receptor 7): involved in, NAS PMID:24431302
- WNT7B (Wnt family member 7B): involved in, ISS (part of chemoattraction of dopaminergic neuron axon)
- FZD6 (frizzled class receptor 6): involved in, NAS PMID:24431302
- SMURF1 (SMAD specific E3 ubiquitin protein ligase 1): involved in, TAS; IEA
- CELSR2 (cadherin EGF LAG seven-pass G-type receptor 2): involved in, NAS PMID:24431302
- PRICKLE2: involved in, NAS PMID:24431302
- DVL1 (dishevelled segment polarity protein 1): involved in, IDA PMID:12805222; NAS PMID:24431302; IEA
- CELSR3 (cadherin EGF LAG seven-pass G-type receptor 3): involved in, NAS PMID:24431302

GO term: Wnt signaling pathway, planar cell polarity pathway
A type of non-canonical Wnt signaling pathway in which Wnt binding to its receptor on the surface of a target cell results in the activation small G proteins such as Rho, Rac, and Cdc42 which, in turn activate effectors, including C-Jun N-terminal kinase (JNK) and Rho kinase (Rok). The signaling ends with change in the transcription of target genes and/or reorganisation of the cytoskeleton.
Identifier: GO:0060071
Synonyms: PCP pathway; planar cell polarity pathway; Wnt receptor signaling pathway, planar cell polarity pathway; Wnt receptor signalling pathway, planar cell polarity pathway; Wnt-activated signaling pathway, planar cell polarity pathway
Parent terms: is a non-canonical Wnt signaling pathway
